# Benign adult familial myoclonic epilepsy

Organism: Homo sapiens
Source: DisGeNET, all sources
Class: Disease or Syndrome

Score below 0.1, mostly text-mined (8):
SAMD12, ATN1, NCOR2, RAPGEF2, TNRC6A, YEATS2, CSMD3, STARD7

UMLS: C4273988
